# syncytium

Organism: Caenorhabditis elegans
Source: Alliance of Genome Resources curated wild-type expression
Further genes annotated only to more specific terms: 515

cell that has more than one nucleus.

Genes expressed here (2):
- col-19 (Cuticle collagen 19): (Nematoda Life Stage, in situ reporter) PMID:7671811
- srap-1 (Apple domain-containing protein): (Nematoda Life Stage, in situ reporter) PMID:23733356

Identifier: WBbt:0008074
Parent terms: is a Cell
Child terms with annotated genes: mc3 (8); pm5 (42); pm4 (44); pm3 (44); pm2 (17); pm1 (18); hyp10 (87); hyp6 (59); hyp5 (52); hyp4 (55); hyp3 (46); hyp2 (38); hyp1 (39); hyp7 syncytium (169); excretory gland cell (57); vulA (62); vulC (70); vulD (79); vulE (67); vulF (71); dorsal uterine cell (7); uterine toroidal epithelial cell (50); uterine seam cell (44); male tail seam cell (2); hyp13 (2); spermathecal-uterine valve cell (26); spermathecal-uterine core cell (2); int8L post-embryonic (1); int8R post-embryonic (1); int9L post-embryonic (2); int9R post-embryonic (2); male tail tip cell (11)
